Gene list: RBAK human tf ARCHS4 coexpression
Species: Homo sapiens
Database: Enrichr library ARCHS4 TFs Coexp
Set type: genes whose expression correlates most with the named gene across public RNA-seq samples
Resource: http://amp.pharm.mssm.edu/archs4

Genes (299):
AC090453.1, ACBD3, ACVR2B, AEBP2, AGFG1, AGPAT5, AHCTF1, AIDA, AL356585.1, AL356585.2, ANAPC1, ANKIB1, AP5M1, API5, ARHGAP12, ASCC3, ASXL2, ATF7IP, ATM, ATP11B, B4GALT6, BAZ1B, BCLAF1, BIRC6, BMS1P15,
BRCA2, BRD2, BTAF1, BTF3P10, CAPRIN1, CASD1, CASP8AP2, CCNHP1, CD2AP, CDC7, CDKN2AIP, CEP350, CERT1, CHD1, CHD4, CHD8, CHML, CKAP5, CLTC, CNOT1, CNOT8, COPB2, CREBZF, CRYZP1, CSDE1,
CTA-85E5.6, CTD-2228K2.2, CTD-2545M3.6, DCP2, DDX17, DDX21, DDX3X, DDX42, DDX6, DENND11, DEPDC1, DHX9, DICER1, DIP2B, DNA2, DPP8, DTL, DYRK1A, DYRK2, ECPAS, EEIG2, EIF1AX, EIF3A, EIF3E, EIF4B,
ELK4, EML5, EPRS1, ERBIN, ETF1, FAM111A, FAM90A12, FAM90A2P, FAR1, FCER1A, FOXN2, GMPS, GOLGA2P2Y, GOLGA4, GOLGA8A, GOLGB1, GPBP1L1, GTF3C4, HAUS6, HEATR1, HECTD1, HELZ, HIPK1, HMGB1P9, HNRNPA1P69,
HNRNPA2B1, HNRNPA3, HNRNPU, HSBP1, HSPA9, HSPD1, HUWE1, IARS1, ICE1, IFNG, IL18, INTS2, IPO5, IPO7, IQCB2P, ITGA6, KAT6A, KPNA4, KPNB1, LA16C-306E5.1, LARP4, LPCAT2, LRPPRC, LSM14A, LYSMD3,
MAP2K6, MAP3K2, MAPK6, MED13, METAP1, MFN1, MIB1, MIER3, MITD1, MRPL3, MRS2, N4BP2, NAA30, NAIP, NAP1L1, NAP1L1P3, NBN, NCOA3, NMD3, NPIPB1P, NPM1P13, NRAS, NSD1, NUCKS1, NUFIP2,
NUP153, NUP155, NUP205, OSGIN2, OTULIN, PAICSP4, PANK3, PARP4P2, PCF11, PDCD11, PDS5A, PHF3, PIK3C2A, PLEKHF2, POLR3DP1, POT1, PPIAP33, PPP1R15B, PPP4R2, PPP4R3A, PPP6R3, PRKDC, PRP4K, PRR14L, PSME4,
PTAR1, PTPN11, PURB, QSER1, R3HCC1L, RAB11FIP1P1, RALGAPB, RANBP2, RBM12, RBM12B, RBM26, RBM27, RIF1, RLIG1, RLIM, RNF169, RNGTT, RP1-4G17.5, RP11-12A20.4, RP11-182J1.14, RP11-259G18.1, RP11-304F15.5, RP11-330C7.3, RP11-548N1.1, RP11-56B16.2,
RP11-64D22.1, RP4-597J3.1, RPL21P41, RPL23AP11, RPL7AP58, RPRD2, RPS16P8, RPS20P33, RPS3AP30, RPS6P7, RPS7P12, RRP1B, RSF1, SACS, SASS6, SCAF8, SENP1, SERBP1, SETD5, SETX, SFPQ, SIRT1, SLC30A6, SLC38A1, SLC38A2,
SMARCA5, SMARCC1, SMC4, SMG1, SMG1P2, SNRPGP14, SOS1, SOS2, SP3, SPAG9, SPEN, SPTLC2, SRSF10, STRN, SUB1, SUZ12, SYNCRIP, TAOK1, TARS1, TASOR, TASOR2, TMED8, TMEM135, TMEM87B, TMPO,
TNFSF8, TNKS, TNKS2, TNPO1, TOMM70, TOP1, TOPBP1, TPR, TPT1P11, TRA2B, TRAK2, TRIM37, TRPM7, TVP23BP1, TXLNG, UBP1, UBR5, UBXN7, UGGT1, UHMK1, URB2, USP1, USP24, USP32, USP34,
USP7, VPS13A, VPS13C, WAPL, XPO1, XPOT, YES1, YY2, ZBED6, ZC3H11A, ZDHHC20, ZFR, ZMYM4, ZMYND8, ZNF100, ZNF146, ZNF217, ZNF24, ZNF43, ZNF496, ZNF518B, ZNF596, ZNF85, ZZZ3
